Kinase: GSK3B (glycogen synthase kinase 3 beta)
Organism: Homo sapiens
Source: KEA3, PTMsigDB library
Content: substrates from PTMsigDB

Substrates (120):
ATXN3, USF2, BCL2L1, CEBPB, RELB, SNCAIP, DNM1L, PRKAA1, VHL, XIAP, CCND3, JUN, IL17RA, FRAT1, IKBKG, BORA, RELA, RICTOR, MYLK, PHLPP1, MITF, KLF5, NFE2L1, ZNF322, FBXO4,
HDAC4, MARK2, WEE1, SOX9, UNG, JUNB, NACA, EIF4EBP1, MYCL, KDM1A, RCAN1, PRKCE, GSK3B, TOP2A, PGR, FOXP3, SNAI2, PPP1R2, CCNE1, CDX2, DPYSL2, LRP6, ADD2, KLC2, MYC,
RASSF1, PICK1, E2F1, MYBPC3, CCND2, NFE2L2, KAT5, BCAM, RFX1, NEFH, DSP, BMAL1, EZH2, HSF1, CIITA, NIFK, AKAP11, HNRNPD, CDC25A, NFKB2, PIAS1, SNAI1, SUFU, PTEN, OGT,
BCL2L12, SNCA, RXRA, APC, CTNNB1, DPYSL3, PKM, CDKN1A, BLM, BAX, NR1D1, PSEN1, CLASP2, ESR1, MAPT, DCX, CLOCK, DROSHA, FOXM1, ZNF281, HRAS, NR3C1, GATA6, EGLN2, CREB1,
RPTOR, TNKS, CABYR, CCND1, SREBF1, SFPQ, MUC1, SPAG5, SMAD1, RBM38, MCL1, BCLAF1, H1-5, APBB1, FOXL2, GCM1, STK38, GYS1, TP53, CEBPD
